positive regulation of nuclear receptor transcription coactivator activity
Homo sapiens, miEAA, miRPathDB GO Biological process mature

microRNAs (2):
hsa-miR-155-5p, hsa-miR-23a-3p
